# MP_ABNORMAL_SEX_GLAND_PHYSIOLOGY

Organism: Mus musculus
Source: MSigDB 2026.2.Mm, Mammalian Phenotype Ontology

any functional anomaly of any of the organized aggregations of cells that function as secretory or excretory organs and are associated with reproduction

Members (140):
- Figla (folliculogenesis specific basic helix-loop-helix)
- Serpine2 (serine (or cysteine) peptidase inhibitor, clade E, member 2)
- Btbd18 (BTB domain containing 18)
- Lhb (luteinizing hormone beta)
- Baz1a (bromodomain adjacent to zinc finger domain 1A)
- Gnrh1 (gonadotropin releasing hormone 1)
- Tmem249
- Cebpb (CCAAT/enhancer binding protein beta)
- Hsf2 (heat shock factor 2)
- Sirt1 (sirtuin 1)
- Lhx8 (LIM homeobox protein 8)
- Rspo1 (R-spondin 1)
- Arid4a (AT-rich interaction domain 4A)
- Tmco1 (transmembrane and coiled-coil domains 1)
- Tet1 (tet methylcytosine dioxygenase 1)
- Grem2 (gremlin 2, DAN family BMP antagonist)
- Taf4b (TATA-box binding protein associated factor 4b)
- Pik3cb (phosphatidylinositol-4,5-bisphosphate 3-kinase catalytic subunit beta)
- Gja1 (gap junction protein, alpha 1)
- Bmi1 (Bmi1 proto-oncogene, polycomb ring finger)
- Inha (inhibin alpha)
- Hoxb13 (homeobox B13)
- Npc1 (NPC intracellular cholesterol transporter 1)
- Nr2c2 (nuclear receptor subfamily 2, group C, member 2)
- Prkaa1 (protein kinase, AMP-activated, alpha 1 catalytic subunit)
- Wfdc15a (WAP four-disulfide core domain 15A)
- Lhcgr (luteinizing hormone/choriogonadotropin receptor)
- Ide (insulin degrading enzyme)
- Gsx1 (GS homeobox 1)
- Slc14a1 (solute carrier family 14 (urea transporter), member 1)
- 4930590J08Rik (RIKEN cDNA 4930590J08 gene)
- CK137956 (cDNA sequence CK137956)
- Slc33a1 (solute carrier family 33 (acetyl-CoA transporter), member 1)
- Ntrk2 (neurotrophic tyrosine kinase, receptor, type 2)
- Pithd1 (PITH (C-terminal proteasome-interacting domain of thioredoxin-like) domain containing 1)
- Pfn4 (profilin family, member 4)
- Gm2044 (predicted gene 2044)
- Sun1 (Sad1 and UNC84 domain containing 1)
- Mei4 (meiotic double-stranded break formation protein 4)
- Cep63 (centrosomal protein 63)
- Lhx3 (LIM homeobox protein 3)
- Zglp1 (zinc finger, GATA-like protein 1)
- Aqp8 (aquaporin 8)
- Ptgfr (prostaglandin F receptor)
- Knstrn (kinetochore-localized astrin/SPAG5 binding)
- Adra1b (adrenergic receptor, alpha 1b)
- Zswim7 (zinc finger SWIM-type containing 7)
- Cpeb3 (cytoplasmic polyadenylation element binding protein 3)
- H3f4 (H3.4 histone, cluster member)
- Htr3a (5-hydroxytryptamine (serotonin) receptor 3A)
- Cyp7b1 (cytochrome P450, family 7, subfamily b, polypeptide 1)
- Tbpl2 (TATA box binding protein like 2)
- Ldhc (lactate dehydrogenase C)
- Vip (vasoactive intestinal polypeptide)
- Atr (ataxia telangiectasia and Rad3 related)
- Ankrd31 (ankyrin repeat domain 31)
- Tnf (tumor necrosis factor)
- Ghr (growth hormone receptor)
- Ggnbp2 (gametogenetin binding protein 2)
- Pias2 (protein inhibitor of activated STAT 2)
- Tulp2 (TUB like protein 2)
- Fads2 (fatty acid desaturase 2)
- Galnt3 (polypeptide N-acetylgalactosaminyltransferase 3)
- Gt(ROSA)26Sor (gene trap ROSA 26, Philippe Soriano)
- Esr1 (estrogen receptor 1 (alpha))
- Ccdc38 (coiled-coil domain containing 38)
- Xpo4 (exportin 4)
- Npr1 (natriuretic peptide receptor 1)
- Nkx2-1 (NK2 homeobox 1)
- Lgr4 (leucine-rich repeat-containing G protein-coupled receptor 4)
- Spocd1 (SPOC domain containing 1)
- Il33 (interleukin 33)
- Kif18a (kinesin family member 18A)
- Alk (anaplastic lymphoma kinase)
- Rpl39l (ribosomal protein L39-like)
- Aire (autoimmune regulator)
- Akap12 (A kinase anchor protein 12)
- Fshr (follicle stimulating hormone receptor)
- Ndufa13 (NADH:ubiquinone oxidoreductase subunit A13)
- Meiob (meiosis specific with OB domains)
- Nr0b2 (nuclear receptor subfamily 0, group B, member 2)
- Irs2 (insulin receptor substrate 2)
- Csf1 (colony stimulating factor 1 (macrophage))
- Tgfb2 (transforming growth factor, beta 2)
- Kif1c (kinesin family member 1C)
- Fzd4 (frizzled class receptor 4)
- Gclm (glutamate-cysteine ligase, modifier subunit)
- Fanca (Fanconi anemia, complementation group A)
- Gata4 (GATA binding protein 4)
- Abhd2 (abhydrolase domain containing 2)
- Rnf216 (ring finger protein 216)
- Kpna6 (karyopherin subunit alpha 6)
- Asb17 (ankyrin repeat and SOCS box-containing 17)
- Acsbg1 (acyl-CoA synthetase bubblegum family member 1)
- Relb (Relb proto-oncogene, NFKB subunit)
- Kash5 (KASH domain containing 5)
- Ttll9 (tubulin tyrosine ligase-like family, member 9)
- Wt1 (WT1 transcription factor)
- Nfe2l2 (nuclear factor, erythroid derived 2, like 2)
- Csf1r (colony stimulating factor 1 receptor)
- Cry1 (cryptochrome circadian regulator 1)
- Clpp (caseinolytic mitochondrial matrix peptidase proteolytic subunit)
- Prl3c1 (prolactin family 3, subfamily c, member 1)
- Spidr (scaffolding protein involved in DNA repair)
- Cdkn1b (cyclin dependent kinase inhibitor 1B)
- Mcm9 (minichromosome maintenance 9 homologous recombination repair factor)
- Efna5 (ephrin A5)
- Eaf2 (ELL associated factor 2)
- Morn2 (MORN repeat containing 2)
- Nkx3-1 (NK3 homeobox 1)
- Foxl2 (forkhead box L2)
- Cfap61 (cilia and flagella associated protein 61)
- Lgals3 (lectin, galactose binding, soluble 3)
- Mast4 (microtubule associated serine/threonine kinase family member 4)
- Elac2 (elaC ribonuclease Z 2)
- Sgms1 (sphingomyelin synthase 1)
- Rnf138 (ring finger protein 138)
- Nr1h3 (nuclear receptor subfamily 1, group H, member 3)
- Pramel1 (PRAME like 1)
- Fhl2 (four and a half LIM domains 2)
- Stat5a (signal transducer and activator of transcription 5A)
- Pld6 (phospholipase D family member 6)
- Ptgs2 (prostaglandin-endoperoxide synthase 2)
- Gal (galanin and GMAP prepropeptide)
- Mex3b (mex3 RNA binding family member B)
- Sohlh2 (spermatogenesis and oogenesis specific basic helix-loop-helix 2)
- Tsga8 (testis specific gene A8)
- Swsap1 (SWIM type zinc finger 7 associated protein 1)
- Uchl1 (ubiquitin carboxy-terminal hydrolase L1)
- Chst8 (carbohydrate sulfotransferase 8)
- Nos3 (nitric oxide synthase 3, endothelial cell)
- Cyp19a1 (cytochrome P450, family 19, subfamily a, polypeptide 1)
- Tmprss2 (transmembrane protease, serine 2)
- Ahr (aryl-hydrocarbon receptor)
- Foxs1 (forkhead box S1)
- Edn2 (endothelin 2)
- Safb (scaffold attachment factor B)
- Scrib (scribbled planar cell polarity)
- Frey1 (Frey regulator of sperm-oocyte fusion 1)
- Crybb2 (crystallin, beta B2)

Exact source: MP:0005647
